Gene list: gp120
Species: Homo sapiens
Database: Harmonizome dataset GeneRIF Biological Term Annotations
Set type: biological term
Association: gene-biological term associations from literature-supported statements describing functions of genes
Measurement: association by literature curation

Genes (55):
- TNF (tumor necrosis factor)
- GPR15 (G protein-coupled receptor 15)
- IL15 (interleukin 15)
- NFE2L2 (NFE2 like bZIP transcription factor 2)
- CCL4 (C-C motif chemokine ligand 4)
- IFNA2 (interferon alpha 2)
- CXCR4 (C-X-C motif chemokine receptor 4)
- CXCL10 (C-X-C motif chemokine ligand 10)
- IFNB1 (interferon beta 1)
- TGFB1 (transforming growth factor beta 1)
- STAT1 (signal transducer and activator of transcription 1)
- FCGR3A (Fc gamma receptor IIIa)
- DMBT1 (deleted in malignant brain tumors 1)
- ITGA4 (integrin subunit alpha 4)
- CCL5 (C-C motif chemokine ligand 5)
- IL6 (interleukin 6)
- FCRL4 (Fc receptor like 4)
- CASP1 (caspase 1)
- PF4 (platelet factor 4)
- MRC1 (mannose receptor C-type 1)
- SIGLEC7 (sialic acid binding Ig like lectin 7)
- APLNR (apelin receptor)
- PTGS2 (prostaglandin-endoperoxide synthase 2)
- KCNH3 (potassium voltage-gated channel subfamily H member 3)
- CXCL12 (C-X-C motif chemokine ligand 12)
- EDN1 (endothelin 1)
- MBL2 (mannose binding lectin 2)
- IFNA1 (interferon alpha 1)
- HLA-C (major histocompatibility complex, class I, C)
- TNFSF11 (TNF superfamily member 11)
- MAPK14 (mitogen-activated protein kinase 14)
- CX3CR1 (C-X3-C motif chemokine receptor 1)
- STAT3 (signal transducer and activator of transcription 3)
- CD209 (CD209 molecule)
- NFKB1 (nuclear factor kappa B subunit 1)
- CCR5 (C-C motif chemokine receptor 5)
- SLC1A2 (solute carrier family 1 member 2)
- TFAP2A (transcription factor AP-2 alpha)
- CD4 (CD4 molecule)
- IAPP (islet amyloid polypeptide)
- CYP2E1 (cytochrome P450 family 2 subfamily E member 1)
- PLCB1 (phospholipase C beta 1)
- BAX (BCL2 associated X, apoptosis regulator)
- CFLAR (CASP8 and FADD like apoptosis regulator)
- NEWENTRY
- ITGB7 (integrin subunit beta 7)
- IFITM3 (interferon induced transmembrane protein 3)
- MMP9 (matrix metallopeptidase 9)
- LGALS1 (galectin 1)
- CCL2 (C-C motif chemokine ligand 2)
- TP53 (tumor protein p53)
- UBE2I (ubiquitin conjugating enzyme E2 I)
- TNFSF10 (TNF superfamily member 10)
- PDGFB (platelet derived growth factor subunit B)
- CXCL8 (C-X-C motif chemokine ligand 8)
